Kinase: FLT3 (fms related receptor tyrosine kinase 3)
Species: Homo sapiens
Database: PTMsigDB
Category: kinase substrate sites curated by PhosphoSitePlus

Substrates and sites (5):
- FLT3 (fms related receptor tyrosine kinase 3): Y955; Y726; Y591; Y969; Y842; Y599; Y589
- IDH1 (isocitrate dehydrogenase (NADP(+)) 1): Y391
- PDHA1 (pyruvate dehydrogenase E1 subunit alpha 1): Y301
- PDK1 (pyruvate dehydrogenase kinase 1): Y243
- PTPN11 (protein tyrosine phosphatase non-receptor type 11): Y62
